T54-Hypothalamus Female 8W
Rattus norvegicus, Enrichr library MoTrPAC 2023

Set type: genes responding to endurance training in rat tissues
Resource: https://motrpac-data.org/

Up-regulated or higher (6):
- AABR07016428.1
- Fam131a (family with sequence similarity 131, member A)
- Gns (glucosamine (N-acetyl)-6-sulfatase)
- LOC100911744
- LOC103692570
- Pigg (phosphatidylinositol glycan anchor biosynthesis, class G)
